Organism: Canis lupus familiaris
Source: Gene Ontology annotations
Aspect: biological process
Evidence codes: IEA electronic annotation

Genes annotated directly (2):
- ACE (angiotensin I converting enzyme): involved in, IEA
- IL1B (interleukin 1 beta): involved in, IEA

GO term: negative regulation of gap junction assembly
Any process that stops, prevents or reduces the frequency, rate or extent of gap junction assembly.
Identifier: GO:1903597
Synonyms: down regulation of gap junction assembly; down-regulation of gap junction assembly; downregulation of gap junction assembly
Parent terms: is a negative regulation of cell junction assembly; is a regulation of gap junction assembly
Regulates: negatively regulates gap junction assembly
